Gene list: PMC6612641-ACEL-18-e12970-s012.xlsx-GO IPA lists-GRP2 Genes ROS Age ROS1
Species: Homo sapiens
Database: Enrichr library Rummagene kinases
Study: PMC6612641
Set type: gene sets mined from supplementary tables of open-access papers
Resource: https://rummagene.com/

Genes (60):
AOPEP, STMP1, FAM162A, NXF1, TXNL4A, MRPL51, MRPS11, NDUFAB1, MRPS24, PCF11, RPS19BP1, COMMD1, MRPL35, ITM2A, MRPL34, SMIM20, MYL6, HSPE1, NDUFB2, FAM229B, DYNLT1, NDUFS3, NDUFA2, MSI2, CBR1,
RMDN1, SERF2, SSR3, LSM4, TMEM134, CPPED1, TMEM167A, SEC11C, SNAPC5, ADA, BNC2, UQCR11, HSBP1, NSMCE1, ELP6, RABAC1, MALSU1, ACADVL, TSPAN6, NAA38, NDUFA11, DAD1, ZBTB48, TMX1, PDE6D,
NDUFB4, BOLA1, GPATCH8, SMAD3, TOR3A, NAA11, POP4, PSMB6, HDAC5, UQCRQ
